Luscan-Lumish Syndrome
Rattus norvegicus, Rat Genome Database disease ontology annotations

This disease is characterized by macrocephaly, intellectual disability, speech delay, low sociability, and behavioral problems.

Identifier: DOID:9008051
Synonyms: LLS; SETD2-RELATED NEURODEVELOPMENTAL DISORDER WITHOUT OR WITH MACROCEPHALY/OVERGROWTH
Parent terms: is a autism spectrum disorder; is a intellectual disability; is a syndrome; is a Macrocephaly; is a Language Development Disorders
Evidence codes: ISO sequence orthology

Genes annotated directly (1):
- Setd2 (SET domain containing 2, histone lysine methyltransferase): ISO from OMIM; ISO from ClinVar PMID:17576681
